Leukemia megakaryoblastic with or without down syndrome
Homo sapiens, miEAA, MNDR precursor

microRNAs (29):
- hsa-mir-302c
- hsa-mir-29b-1
- hsa-mir-19b-1
- hsa-mir-200a
- hsa-mir-15b
- hsa-let-7f-1
- hsa-mir-18a
- hsa-mir-29a
- hsa-mir-302b
- hsa-mir-25
- hsa-mir-92a-1
- hsa-mir-200b
- hsa-mir-145
- hsa-mir-29b-2
- hsa-mir-106b
- hsa-mir-99a
- hsa-mir-16-1
- hsa-mir-96
- hsa-mir-98
- hsa-mir-191
- hsa-mir-17
- hsa-mir-19b-2
- hsa-mir-143
- hsa-mir-15a
- hsa-mir-29c
- hsa-mir-302a
- hsa-mir-20a
- hsa-mir-16-2
- hsa-let-7f-2
